epiphyseal bar
Danio rerio, Alliance of Genome Resources curated wild-type expression

Bilaterally paired medial bar of cartilage formed at midorbit through medial chondrification from triangles of cartilage that later form the junction of the taeniae marginales anterior, taeniae marginales posterior and the epiphyseal bar.

Identifier: ZFA:0001502
Parent terms: is a chondrocranium cartilage; part of neurocranium
Aspect: zebrafish anatomy

Genes expressed here (1):
- emilin1b (elastin microfibril interfacer 1b): (Hatching:Long-pec, RNA in situ) PMID:18095348
